Organism: Mus musculus (genes given as human orthologs)
Source: Harmonizome dataset Allen Brain Atlas Adult Mouse Brain Tissue Gene Expression Profiles
Set type: tissue
Association: gene-tissue associations by differential expression of gene across tissues
Measurement: gene expression by in situ hybridization

High expression (656):
TCAIM, KLK7, SCGB3A1, GAS2L1, RECQL4, MS4A5, CYP7A1, ERAL1, RIC3, DDX52, OR8D4, GGA3, ZNHIT1, PLEKHN1, ASB14, BCL2L14, RINL, AZGP1, SLCO2B1, GSTM3, XIRP1, C1QBP, TBC1D15, LDAH, FAIM2,
UBE2R2, MAP2K7, GLS2, GATA1, ZNF319, SLC10A6, ZNF654, ACAD9, RPL17, IGSF23, PDE12, ERCC8, SOX21, NDUFAF7, PAIP1, GPATCH11, SDR39U1, KRT222, PLA2G4A, DMGDH, RXFP4, WASHC3, CCDC174, TLR8, TMEM252,
OSBPL7, TRMU, SYMPK, FKBP2, LLGL1, ARHGAP15, SALL4, BBS2, RNASEH1, IVD, GTF3C6, NDUFB8, RABGAP1, TET2, OGDHL, MRE11, RAB3A, ERCC5, TEX2, LIPE, DDX59, FUT9, KLHDC7A, PCSK7, THOC7,
LIN52, MAP1LC3B, DNAJC27, PRKAR2A, KLF1, IFNLR1, BLOC1S5, RPL28, PBDC1, KCNJ1, NAP1L4, KLRD1, SLC16A1, PID1, PSMC1, NUDT5, METTL15, DIS3L, PPA1, MMEL1, BCL6B, TRIM72, PSTK, SLC10A3, RASSF5,
TTC9C, TMEM87A, TIMM9, GTPBP3, RPP14, PALS1, CA5A, KDM5D, DMXL1, FDX1, TYMS, GIMAP1-GIMAP5, SLC7A7, MRPS10, IFIT2, TICRR, SLC25A40, STK31, ZBTB49, TMEM39A, SMG8, NCDN, STAM, APOO, AIMP1,
AMER1, BRF2, ZNF367, CAND1, GPR143, TYW2, EIF3J, ESD, TXNDC16, ORC4, CCDC43, SHC4, KLHDC9, PSMF1, PRMT3, ARHGEF37, ZNF326, HS6ST1, NPC1, PIGB, PARD6A, ARMCX6, PCYT1B, FAM227B, ITPKB,
AGAP1, GADD45GIP1, SLC30A9, ANKRD28, FYTTD1, COG6, CAVIN4, SRP68, MPC1, RD3, UFSP2, SLC35B3, SAE1, HMGXB3, SRP19, PLEKHH2, LRRC71, ENPP4, ECM1, TLR5, KLHL29, KYAT3, SUCNR1, SVOPL, STARD9,
MRPS18C, NPRL3, CAPRIN1, MSGN1, MSH3, FBXO40, PRR18, STAU2, TGFBR3, FMO3, TRMT10C, GORASP2, KRT73, PAF1, PCDHB1, GLRX3, RTRAF, MIX23, TAS2R60, LRRC27, KCND1, LAMTOR2, IDH3B, PSMD7, FSIP2,
MUL1, FST, URB2, OR10W1, MCF2, CNNM2, NT5C3A, SLC25A12, MRPL18, ACTB, LRBA, STAB2, QRSL1, MAP3K4, CCDC51, GMPR, CUL9, YPEL4, POFUT2, APLP2, PYROXD1, CLN8, USP20, NDUFA3, MIA2,
GPX2, WARS1, EIF3H, YPEL1, UQCR10, FAM135A, CIAPIN1, AQP11, ZDHHC19, ING1, ZNF707, LRRC61, RND1, PPIP5K2, IARS2, OSTN, CPD, PTRHD1, PRPF18, TRIM7, GALNT12, NDUFAF4, ENAH, UGGT1, TONSL,
USP8, MRPL34, MRM1, C11orf24, RND2, TRPV6, EEA1, TUBB1, GAN, AGO1, NKIRAS1, ITPKC, CPTP, SHARPIN, OSGIN2, BEND6, FANCA, MRS2, OAT, BRI3, KATNIP, OR6F1, C4orf50, TMEM208, TTBK2,
DDX21, BPIFC, RNF220, COX6B1, HAGHL, TEDC1, SSBP3, ADGRE1, ZFP91, ANKRD34B, MRPL20, YARS1, ACYP2, USPL1, TIMM23, BICD2, GANC, ANKRD13D, SORL1, TRAP1, PTH, EPB41L3, EEF1E1, FBXL15, AVL9,
PGP, ATP6V1B2, ALG1, LMTK1, RASSF4, ABRAXAS2, CHMP3, SS18L2, GPBP1L1, SOX11, FANCM, MDH1, SLC25A17, SLIRP, SPDL1, ACAD11, RIDA, CIBAR1, DIPK1A, ACBD3, SNN, ZNF804B, RAB3GAP1, TRMT1L, NIPA1,
FOXO4, MARCHF10, GJA3, EPHB2, TBC1D2B, DRG1, ZDHHC3, BATF, SLC4A8, BTBD2, HAS3, THEM6, C10orf88, SELENOO, LIPF, HPS3, MECR, TRIM37, SPR, MRPS7, CSGALNACT2, SLC25A3, BBC3, SCAPER, PHB1,
GTPBP2, MOB2, PDE7A, RNF208, ETHE1, FBXO33, ABCB9, LIMS1, LRPPRC, CDKL1, P2RX5, LGALS2, COG7, UNC5A, ART3, SH2D3C, S1PR4, RHOT1, SGCB, NIPA2, TMEM253, PSMC2, ATP6AP1, GLB1L3, FHDC1,
SOS1, LETM1, ERMP1, FBXO11, SKP2, AUH, TRPM7, MSH2, MECOM, SEPTIN2, SLC25A39, DRC2, IGHMBP2, CSNK1G2, SRP72, FGFR2, ODR4, MARK1, KCNQ2, ATF4, PRMT9, GUCY1A2, SPICE1, DCUN1D4, VEGFD,
NAA50, TCIRG1, ZNF274, TBX15, TMEM61, NPLOC4, FBXO3, SCO1, RDH14, RHOV, GSDMD, MRPL37, FUCA2, TOR2A, TMX2, KIAA2013, ASAH2, NPHP3, PRDM11, DEXI, SNRNP48, PIGQ, SHLD1, ANAPC2, PYCR2,
ARL2, PHOX2A, PHKG2, NUAK2, SCN1A, PPP1CB, NEK9, MED19, TYMP, STX8, RNF212, EPRS1, KIFC3, PRSS36, MBNL1, SYNCRIP, LRRC3C, NDUFB5, TTK, FNDC5, ODF1, SNRPB2, XIAP, VSIG10, RNF128,
P3H2, MRPL47, BRS3, WASHC5, CAPN3, CKB, ST3GAL1, DDX47, NFS1, C16orf86, ATG3, USP44, TMEM184C, LOC100505478, PAK4, NDC1, SLC25A37, UBE2M, UMODL1, E4F1, DUS2, COPG2, DNAJA2, NCKIPSD, CHCHD10,
TRMT2B, JAK3, BOD1L1, DISP2, NOTCH1, IPO4, RNF157, SLC24A1, HELQ, MVB12B, WNT6, SLBP, WDR7, MRPS9, FBXO9, CALR, SLC23A2, PRELID3A, ABCC2, ASIC5, STX12, NOM1, IL4, RANBP10, TMEM25,
SNUPN, PYCR1, PANX2, C1R, MARCHF5, ZFP3, ATG2A, RASEF, TMEM260, PHOX2B, NSMAF, SFMBT1, UBE2N, LSP1, PPP1R14A, DDX1, COXFA4, MOB4, SYT3, ESRRG, SH2D1B, PLBD2, NR1H2, CEP43, EXOSC1,
CCT4, MFN2, PYGB, DTX3L, B9D1, KLC1, CD69, DNMT3B, BABAM1, ADAM23, DACH2, CLCN6, CAB39, PAX8, PARG, FASTKD1, SIK3, DOCK11, ABCC1, TSTD1, SLC25A25, TC2N, CORO6, ZNF704, NFE2L1,
SEC23A, LAMB1, PEX16, AKT1, RNF4, MRPL4, TTC39B, ZNF398, KNOP1, MAVS, HSPD1, IFT43, KDM6B, RP1, ADAMTSL4, G0S2, DYNLT2B, AP1G1, HHATL, GPR180, IGDCC4, OCIAD1, GTPBP10, GRSF1, ATP5PO,
PRLHR, NUDCD1, SCN8A, CEL, LNPEP, CCDC42, RNF152, EBAG9, PHF21A, SMU1, TBXT, AEN, AMPD2, CCT3, SEC23IP, GLRX, RNF113A, NXPE3, FASTKD3, POM121L2, ABCA13, ARID3A, AGPAT3, MAP1LC3A, TIGD4,
C14orf119, ZNF397, ARL2BP, OSM, NOX1, APOL2, BLTP3A, DNA2, SPAG4, PIF1, KLHL12, UBD, GTF2F1, KNDC1, SUMO1, PTPRCAP, LARP7, NFYC, ATP5MF-PTCD1, MUS81, GOLIM4, CRPPA, COX14, PPP2R2A, TRAK1,
GID8, NAT10, BCAS3, CENPN, HDHD2, CDS1, APLP1, GLRB, YJU2B, TATDN1, TSPAN12, DMBX1, KIN, ERI2, CLEC5A, THOC5, SPG11, CCDC13, ALDH1L1, NKRF, ELAVL3, RPL12, SMAP2, NDUFA5, SUSD1,
DYNLT5, PGS1, LRRCC1, BCL2L1, BTNL9, PLCL1

Low expression (363):
NXPH3, XRCC2, RCC1, LIPG, PDE6A, P3H3, TMEM144, PLAC1, CYRIA, INPP1, ZPR1, NEMP1, SPINDOC, RAB5C, RAD51AP1, RBP4, KRI1, MCM3, NFU1, SQOR, MLF2, CD300E, UCMA, HOXC12, FBLIM1,
LRRC40, POLR3H, LPCAT3, ETV4, SHTN1, MGAT1, RNASE13, MISP, SLC17A4, RAD54B, NUPR1, LHX2, OR52I2, HSD3B7, SLC66A1, FOXH1, SERPINA1, SLC16A11, CCNG1, TNRC18, RASSF1, CIMIP5, PDZD11, RNPC3, LRRC18,
GNMT, CCSAP, CIAO3, SYPL2, ACO1, ARHGAP1, LECT2, GDF6, LLGL2, C19orf25, LSM2, MYLIP, UNK, ARPP21, RFC3, OR11L1, RASL11A, SEC63, EXOC3L4, MID1IP1, TOMM6, TSPAN14, GATA2, NATD1, TMEM95,
USF1, GFPT2, AQP3, SLA2, CBX2, XPO1, PRSS23, VAX1, TOR4A, CMIP, CXCR1, AMBN, THAP2, ESM1, ARG1, ENOX1, KRT8, HS1BP3, LSM6, CTNND1, H2AC15, CPSF7, GPR132, E2F2, GIN1,
SSR3, SYT1, PIP5K1B, SPTB, UHRF1, CYYR1, LYPD5, GRHL1, RETN, ZSWIM1, TMEM168, RLBP1, CALHM5, CASP8, MOV10, PNPLA1, CUL2, VSIR, FERMT1, CLDN8, NOP16, FHIT, MTX1, PAN3, CCAR1,
BDKRB1, NCAPH, PLB1, SGIP1, OTUB2, ILK, ETV5, STK32B, UBXN2A, EBP, NOX4, NECAP2, ZNF22, GRK5, MAGEH1, OCIAD2, KLK12, RGS1, RSPO3, CINP, THAP1, FGG, LAP3, WIPF2, CRY2,
DUOXA1, PLOD2, TNFRSF13C, FBP2, OR2T8, EMC2, MTERF4, SDCCAG8, GBP7, ASTN1, STXBP2, LZTS3, AP5M1, IRF5, PLEKHG6, ZHX2, ITM2B, ZC3H10, CCNB1, CYP20A1, TLCD4, PLXNC1, MAP2K1, OR4K2, B3GNT3,
DPF1, SYTL4, PIERCE2, TOM1, ARX, MTMR9, EIF4EBP2, CYP7B1, MBL2, IL2RB, KCNH5, GBA2, SLC7A11, LSM11, SLC16A13, E2F1, IFIT1B, MTG2, TBC1D10A, RFLNB, LHX6, SMC5, L3MBTL3, PCDHGA12, AIPL1,
LRRK2, ADAM29, DAB1, ZIC2, IGFBP5, TSPAN10, ARHGAP17, PCDHGB6, PIP5K1A, TRAPPC5, ARSI, LYPLAL1, HMGN1, TTC8, GPR26, CD37, PLA2G2F, SERPINA10, LOXL4, RBM39, GSC, POU4F3, ZMAT5, VASH1, RNF144B,
CCL2, FRMD6, SPNS3, POF1B, FYN, TRIM47, POU4F2, SNX24, CCN4, DLGAP1, FRMPD2, EPOR, PELI1, WDR5, SH3BP2, GLDN, DCDC2, ACADVL, INTS8, KMO, MTPN, FOS, KLHL3, SMC4, BHLHA15,
FAT4, DCAF12L2, SLC6A6, HPS1, LMO2, KDM3A, MARVELD1, ACTL9, DNASE1L3, NADK, SLC1A5, MACROH2A1, AUP1, RFX3, VEGFA, HNRNPU, TGFB1I1, COL22A1, EGR1, SELL, TOP2A, CYB5B, LCN2, PSMB8, PSMG3,
DTX3, SSTR4, MMP3, FCRL1, ZSCAN20, RYR1, FGD6, UGT1A3, SLC68A1, PITX2, OSBPL3, SPATA4, FLI1, LIF, LYG1, AADAC, CNFN, PLA2G10, NR3C1, KLF4, SGCE, ANO9, SLC17A9, SGCZ, DGKG,
DUSP6, LIX1, TAFA3, CYBB, CDK7, METAP2, TENM4, TSNAX, SCRG1, ZFP36L1, SLTM, EFNA5, C1QTNF9B, RNASE12, GTF2E2, TMOD1, ADGRF2P, PKNOX2, TRIL, TTLL3, MPIG6B, MATN4, DYNLT4, SLC9A9, PER1,
ZNF865, REEP3, CHMP4C, EFCAB5, CEMIP, IER3IP1, KLF5, POLE2, ARL4A, RPS2, GLDC, ADAMTS8, UQCRQ, OSGEP, PRRG3, CARM1, NOS2, SLC36A2, SERPINI2, AMACR, TRDN, SEBOX, DPY19L3, SURF4, SSH3,
C5AR2, MYOZ1, KRT15, PRKAR2B, MMD, CA4, NABP2, TMEM109, GTF2H1, CYP26A1, ZBTB22, MYOD1, ESYT2

Gene list: intermediate stratum of r5Ve
